childhood-onset asthma
Drosophila melanogaster, Alliance of Genome Resources disease annotations

A chronic asthma that is characterized by first presentation in early childhood.

Identifier: DOID:0080815
Synonyms: childhood asthma
Parent terms: is a chronic asthma
Evidence codes: IEA electronic annotation

Associated genes (25):
- CG7768 (uncharacterized protein): marker via orthology, IEA based on PPIA (Hsa)
- Stip1 (Stress induced phosphoprotein 1): implicated via orthology, IEA based on STIP1 (Hsa)
- Cyp12c1 (Cytochrome P450 12c1): implicated via orthology, IEA based on CYP27B1 (Hsa)
- H2.0 (Homeodomain protein 2.0): implicated via orthology, IEA based on HLX (Hsa)
- Hr96 (Hormone receptor-like in 96): marker via orthology, IEA based on VDR (Hsa)
- Cyp12d1-p (Cytochrome P450 12d1 proximal): implicated via orthology, IEA based on CYP27B1 (Hsa)
- Sema2a (Semaphorin 2a): implicated via orthology, IEA based on SEMA3D (Hsa)
- Octbeta3R (Octopamine beta3 receptor): implicated via orthology, IEA based on ADRB2 (Hsa)
- cact (cactus): implicated via orthology, IEA based on NFKBIA (Hsa)
- Cyp12b2 (Cytochrome P450 12b2): implicated via orthology, IEA based on CYP27B1 (Hsa)
- Cyp12a5 (Cytochrome P450 12a5): implicated via orthology, IEA based on CYP27B1 (Hsa)
- CG32354 (uncharacterized protein): implicated via orthology, IEA based on SPINK5 (Hsa)
- Cyp301a1 (Cytochrome P450 301a1): implicated via orthology, IEA based on CYP27B1 (Hsa)
- Cyp49a1 (Cytochrome P450 49a1): implicated via orthology, IEA based on CYP27B1 (Hsa)
- alpha-Cat (alpha Catenin): implicated via orthology, IEA based on CTNNA3 (Hsa)
- Cyp12e1 (Cytochrome P450 12e1): implicated via orthology, IEA based on CYP27B1 (Hsa)
- ORMDL (Orosomucoid 1-like): implicated via orthology, IEA based on ORMDL3 (Hsa)
- Cyp12d1-d (Cytochrome P450 12d1 distal): implicated via orthology, IEA based on CYP27B1 (Hsa)
- CG18659 (uncharacterized protein): implicated via orthology, IEA based on DENND1B (Hsa)
- Octbeta2R (Octopamine beta2 receptor): implicated via orthology, IEA based on ADRB2 (Hsa)
- Cyp1 (Cyclophilin 1): marker via orthology, IEA based on PPIA (Hsa)
- Cyp12a4 (Cytochrome P450 12a4): implicated via orthology, IEA based on CYP27B1 (Hsa)
- Hr3 (Hormone receptor 3): implicated via orthology, IEA based on RORA (Hsa)
- CCAP-R (Crustacean cardioactive peptide receptor): implicated via orthology, IEA based on NPSR1 (Hsa)
- TrpA1 (Transient receptor potential cation channel A1): implicated via orthology, IEA based on TRPA1 (Hsa)
